Organism: Mus musculus
Source: Rat Genome Database disease ontology annotations
Evidence codes: IAGP association of genotype and phenotype; ISO sequence orthology

Genes annotated directly (5):
- Arsb (arylsulfatase B): IAGP from MouseDO; ISO from OMIM; ISO from ClinVar PMID:10036316; 2 more | susceptibility, ISO PMID:1550123; ISO PMID:8575749 | treatment, ISO PMID:21887218
- Tnf (tumor necrosis factor): treatment, ISO PMID:21887218
- Gusb (glucuronidase, beta): ISO from ClinVar PMID:19224584
- Tnfsf11 (tumor necrosis factor (ligand) superfamily, member 11): treatment, ISO PMID:21887218
- Adamts5 (ADAM metallopeptidase with thrombospondin type 1 motif 5): ISO PMID:23192728

Disease: mucopolysaccharidosis VI
A mucopolysaccharidosis characterized by a deficiency of the lysosomal enzyme N-acetylgalactosamine 4-sulfatase.
Identifier: DOID:12800
Synonyms: ARSB deficiencies; ARSB deficiency; arylsulfatase B deficiencies; Arylsulfatase B Deficiency; deficiency of N-acetylgalactosamine-4-sulfatase; Maroteaux Lamy Syndrome
Parent terms: is a mucopolysaccharidosis
